Organism: Homo sapiens
Source: Alliance of Genome Resources disease annotations
Evidence codes: IAGP association of genotype and phenotype

Associated genes (1):
- KDELR2 (KDEL endoplasmic reticulum protein retention receptor 2): implicated, IAGP

Disease: osteogenesis imperfecta type 21
An osteogenesis imperfecta characterized by multiple fractures that often occur after minor trauma, disproportionate short stature, and scoliosis that has material basis in homozygous or compound heterozygous mutation in KDELR2 on chromosome 7p22.1.
Identifier: DOID:0112201
Synonyms: OI21; osteogenesis imperfecta type XXI
Parent terms: is a autosomal recessive disease; is a osteogenesis imperfecta
